Relations of Homo sapiens XKR7 in curated interaction databases, through Pathway Commons

XKR7 interacts with APBB1 (IntAct) [PMID 24284412]; PRNP (BioGRID) [PMID 36543142].